GO term: positive regulation of cell cycle G2/M phase transition
Species: Xenopus tropicalis
Database: Gene Ontology annotations
Description: Any signaling pathway that activates or increases the activity of a cell cycle cyclin-dependent protein kinase to modulate the switch from G2 phase to M phase of the cell cycle.
Identifier: GO:1902751
Synonyms: up regulation of cell cycle G2/M phase transition; up-regulation of cell cycle G2/M phase transition; upregulation of cell cycle G2/M phase transition
Parent terms: is a positive regulation of cell cycle phase transition; is a regulation of cell cycle G2/M phase transition
Regulates: positively regulates cell cycle G2/M phase transition
Child terms with annotated genes: positive regulation of G2/M transition of mitotic cell cycle (4); positive regulation of G2/MI transition of meiotic cell cycle (4)
Aspect: biological process
Evidence codes: IBA biological aspect of ancestor; IEA electronic annotation

Genes annotated directly (1):
- dyrk3 (dual specificity tyrosine-(Y)-phosphorylation regulated kinase 3): involved in, IBA

Genes annotated directly: acts upstream of or within, IEA (4):
XB5832479, cdc25c, cdc25a, cdc25b
